# mRNA stabilization (GO:0048255)

Organism: Danio rerio
Source: FishEnrichr library GO Biological Process GeneRIF
Set type: genes linked to the term through PubMed papers that mention both

Genes (11):
cnbpb, mapta, maptb, mir126a, otol1a, otomp, plrg1, prp, tp53, tpm4a, utp4
